Organism: Homo sapiens
Source: Harmonizome dataset DisGeNET Gene-Disease Associations
Set type: disease
Association: gene-disease associations curated from genetic association studies
Measurement: genetic association by data aggregation from genome-wide association and other genetic association studies

Genes (12):
- ACTB (actin beta)
- FLT3 (fms related receptor tyrosine kinase 3)
- HMOX1 (heme oxygenase 1)
- IL13 (interleukin 13)
- ITGA7 (integrin subunit alpha 7)
- KIT (KIT proto-oncogene, receptor tyrosine kinase)
- MFGE8 (milk fat globule EGF and factor V/VIII domain containing)
- SMPD1 (sphingomyelin phosphodiesterase 1)
- TGFB1 (transforming growth factor beta 1)
- TNFRSF8 (TNF receptor superfamily member 8)
- UBE2N (ubiquitin conjugating enzyme E2 N)
- ZMYND10 (zinc finger MYND-type containing 10)

Gene set: Aggressive Systemic Mastocytosis
Link: https://www.disgenet.org/browser/0/1/0/C1112486
